Premature pubarche
Homo sapiens, Human Phenotype Ontology gene annotations

The onset of growth of pubic hair at an earlier age than normal.

Identifier: HP:0012411
Synonyms: Premature pubic hair growth
Parent terms: is a Precocious puberty

Genes with this phenotype in their diseases (13):
- SIM1 (SIM bHLH transcription factor 1): SIM1-related Prader-Willi-like syndrome (ORPHA:398079, occasional)
- HSD3B2 (hydroxy-delta-5-steroid dehydrogenase, 3 beta- and steroid delta-isomerase 2): congenital adrenal hyperplasia due to 3-beta-hydroxysteroid dehydrogenase deficiency (OMIM:201810)
- SNRPN (small nuclear ribonucleoprotein polypeptide N): Prader-Willi syndrome due to paternal deletion of 15q11q13 type 2 (ORPHA:177904, frequent); Prader-Willi syndrome due to paternal deletion of 15q11q13 type 1 (ORPHA:177901, frequent); Prader-Willi syndrome due to maternal uniparental disomy of chromosome 15 (ORPHA:98754, occasional)
- OCA2 (OCA2 melanosomal transmembrane protein): Prader-Willi syndrome due to paternal deletion of 15q11q13 type 2 (ORPHA:177904, frequent); Prader-Willi syndrome due to paternal deletion of 15q11q13 type 1 (ORPHA:177901, frequent); Prader-Willi syndrome due to maternal uniparental disomy of chromosome 15 (ORPHA:98754, occasional)
- PAPSS2 (3'-phosphoadenosine 5'-phosphosulfate synthase 2): spondyloepimetaphyseal dysplasia, PAPSS2 type (OMIM:612847)
- AIP (AHR interacting HSP90 co-chaperone): Pituitary gigantism (ORPHA:99725, very frequent)
- MEN1 (menin 1): Pituitary gigantism (ORPHA:99725, very frequent)
- HSD11B1 (hydroxysteroid 11-beta dehydrogenase 1): cortisone reductase deficiency 2 (OMIM:614662, 1/2)
- CYP11B1 (cytochrome P450 family 11 subfamily B member 1): Congenital adrenal hyperplasia due to 11-beta-hydroxylase deficiency (ORPHA:90795, frequent)
- MKRN3 (makorin ring finger protein 3): precocious puberty, central, 2 (OMIM:615346)
- TANGO2 (transport and golgi organization 2 homolog): recurrent metabolic encephalomyopathic crises-rhabdomyolysis-cardiac arrhythmia-intellectual disability syndrome (OMIM:616878, occasional)
- NDN (necdin, MAGE family member): Prader-Willi syndrome due to paternal deletion of 15q11q13 type 2 (ORPHA:177904, frequent); Prader-Willi syndrome due to paternal deletion of 15q11q13 type 1 (ORPHA:177901, frequent); Prader-Willi syndrome due to maternal uniparental disomy of chromosome 15 (ORPHA:98754, occasional)
- MAGEL2 (MAGE family member L2): Prader-Willi syndrome due to paternal deletion of 15q11q13 type 2 (ORPHA:177904, frequent); Prader-Willi syndrome due to paternal deletion of 15q11q13 type 1 (ORPHA:177901, frequent); Schaaf-Yang syndrome (ORPHA:398069, occasional); 1 more
